# histone H3 methyltransferase activity

Organism: Macaca mulatta
Source: Gene Ontology annotations
Aspect: molecular function
Evidence codes: IBA biological aspect of ancestor; IEA electronic annotation

Catalysis of the reaction: S-adenosyl-L-methionine + a histone H3 = S-adenosyl-L-homocysteine + a methylated histone H3. Histone methylation generally occurs on either an arginine or a lysine residue.

Genes annotated directly (1):
- SETD7 (SET domain containing 7, histone lysine methyltransferase): enables, IEA; IBA

Genes annotated directly: enables, IEA (6):
- ASH1L (ASH1 like histone lysine methyltransferase)
- DOT1L (DOT1 like histone lysine methyltransferase)
- KDM6B (lysine demethylase 6B)
- PRDM16 (PR/SET domain 16)
- SETMAR (SET domain and mariner transposase fusion gene)
- SUV39H1 (SUV39H1 histone lysine methyltransferase)

Further genes annotated to more specific terms (32):
- CARM1 (coactivator associated arginine methyltransferase 1)
- EHMT1 (euchromatic histone lysine methyltransferase 1)
- EHMT2 (euchromatic histone lysine methyltransferase 2)
- EZH1 (enhancer of zeste 1 polycomb repressive complex 2 subunit)
- EZH2 (enhancer of zeste 2 polycomb repressive complex 2 subunit)
- JARID2 (jumonji and AT-rich interaction domain containing 2)
- KMT2A (lysine methyltransferase 2A)
- KMT2B (lysine methyltransferase 2B)
- KMT2C (lysine methyltransferase 2C)
- KMT2D (lysine methyltransferase 2D)
- METTL23 (methyltransferase like 23)
- NSD1 (nuclear receptor binding SET domain protein 1)
- NSD2 (nuclear receptor binding SET domain protein 2)
- NSD3 (nuclear receptor binding SET domain protein 3)
- PRDM2 (PR/SET domain 2)
- PRDM8 (PR/SET domain 8)
- PRDM9 (PR/SET domain 9)
- PRMT6 (protein arginine methyltransferase 6)
- SETBP1 (SET binding protein 1)
- SETD1A (SET domain containing 1A, histone lysine methyltransferase)
- SETD1B (SET domain containing 1B, histone lysine methyltransferase)
- SETD2 (SET domain containing 2, histone lysine methyltransferase)
- SETD3 (SET domain containing 3, actin N3(tau)-histidine methyltransferase)
- SETD4 (SET domain containing 4)
- SETD5 (SET domain containing 5)
- SETDB1 (SET domain bifurcated histone lysine methyltransferase 1)
- SETDB2 (SET domain bifurcated histone lysine methyltransferase 2)
- SMYD1 (SET and MYND domain containing 1)
- SMYD2 (SET and MYND domain containing 2)
- SMYD3 (SET and MYND domain containing 3)
- SMYD5 (SMYD family member 5)
- SUV39H2 (SUV39H2 histone lysine methyltransferase)

Identifier: GO:0140938
Synonyms: histone H3 methylase activity
Parent terms: is a histone methyltransferase activity
Child terms with annotated genes: histone H3K79 methyltransferase activity (1); histone H3R17 methyltransferase activity (2); histone H3K4 methyltransferase activity (17); histone H3K9 methyltransferase activity (11); histone H3K36 methyltransferase activity (11); histone H3K27 methyltransferase activity (5); histone H3R2 methyltransferase activity (2); histone H3K56 methyltransferase activity (1)
